Organism: Macaca mulatta
Source: Gene Ontology annotations
Aspect: molecular function
Evidence codes: IBA biological aspect of ancestor; IEA electronic annotation

Genes annotated directly (1):
- ATG7 (autophagy related 7): enables, IBA; IEA

GO term: Atg12 activating enzyme activity
Catalysis of the activation of the small ubiquitin-related modifier APG12, through the formation of an ATP-dependent high-energy thiolester bond.
Identifier: GO:0019778
Parent terms: is a ubiquitin-like modifier activating enzyme activity
